Relations of Homo sapiens HID1 in curated interaction databases, through Pathway Commons

HID1 interacts with BEGAIN (IntAct/BioGRID/HPRD) [PMID 16189514]; CBS (IntAct/BioGRID/HPRD) [PMID 16189514, 31515488]; CELF3 (IntAct/BioGRID) [PMID 32296183]; CHAT (IntAct) [PMID 32814053]; CSDE1 (IntAct/BioGRID) [PMID 25416956, 32296183]; DENND2C (IntAct/BioGRID) [PMID 28514442, 33961781]; EHHADH (IntAct/BioGRID) [PMID 32296183]; FGFR3 (IntAct) [PMID 32814053]; HBQ1 (BioGRID) [PMID 33961781]; HRAS (IntAct) [PMID 32814053]; INPPL1 (IntAct/BioGRID) [PMID 20368287]; MAGOHB (BioGRID) [PMID 35831314]; MYBL1 (IntAct/BioGRID) [PMID 30021884]; NLGN3 (IntAct/BioGRID) [PMID 25464930]; PER2 (BioGRID) [PMID 35122331]; PTPRN2 (IntAct/BioGRID) [PMID 27880917]; RAD51 (HPRD) [PMID 10562567]; RBBP8 (IntAct/BioGRID/HPRD) [PMID 16189514]; RCN3 (IntAct/BioGRID/HPRD) [PMID 16189514]; RGS20 (BioGRID) [PMID 33961781]; SPRED1 (IntAct) [PMID 32814053]; TRIM55 (IntAct/BioGRID) [PMID 31391242]; TRIM63 (IntAct/BioGRID) [PMID 31391242]; TSC1 (IntAct) [PMID 32814053]; TUBA8 (BioGRID) [PMID 32296183].
HID1 interacts with TXNL1 (BioGRID) [PMID 35831314]; UBL5 (IntAct/BioGRID) [PMID 32296183]; UBQLN1 (IntAct) [PMID 32814053].